# ribosome

Organism: Mus musculus
Source: miEAA, miRPathDB GO Cellular component mature

microRNAs (6):
- mmu-miR-1839-5p
- mmu-miR-196a-5p
- mmu-miR-196b-5p
- mmu-miR-206-3p
- mmu-miR-222-3p
- mmu-miR-331-5p
